# protein localization to plasma membrane

Organism: Danio rerio
Source: Gene Ontology annotations
Aspect: biological process
Evidence codes: IBA biological aspect of ancestor; IEA electronic annotation; IMP mutant phenotype; ISS sequence or structural similarity

A process in which a protein is transported to, or maintained in, a specific location in the plasma membrane.

Genes annotated directly (7):
- atp6ap1b (ATPase H+ transporting accessory protein 1b): acts upstream of or within, IMP PMID:26254189
- efr3bb (EFR3 homolog Bb (S. cerevisiae)): involved in, ISS; IBA
- fcho2 (FCH and mu domain containing endocytic adaptor 2): involved in, ISS
- hycc1 (hyccin PI4KA lipid kinase complex subunit 1): involved in, ISS; IBA
- rab13 (RAB13, member RAS oncogene family): involved in, ISS
- tspan33a (tetraspanin 33a): involved in, IBA; IEA
- tspan33b (tetraspanin 33b): involved in, IBA; IEA

Genes annotated directly: involved in, IBA (19):
- efr3ba (EFR3 homolog Ba (S. cerevisiae))
- ehd2a (EH domain containing 2a)
- ehd3 (EH domain containing 3)
- flot1a (flotillin 1a)
- flot2a (flotillin 2a)
- mrap2a (melanocortin 2 receptor accessory protein 2a)
- mrap2b (melanocortin 2 receptor accessory protein 2b)
- nherf1b (NHERF family PDZ scaffold protein 1b)
- nherf2 (NHERF family PDZ scaffold protein 2)
- pacs2 (phosphofurin acidic cluster sorting protein 2)
- pals1a (protein associated with LIN7 1, MAGUK p55 family member a)
- pdzk1 (PDZ domain containing 1)
- pkp2 (plakophilin 2)
- prkci (protein kinase C, iota)
- si:dkey-228d14.5 (si:dkey-228d14.5)
- ttc7b (tetratricopeptide repeat domain 7B)
- zdhhc23b (zDHHC palmitoyltransferase 23b)
- zdhhc3a (zDHHC palmitoyltransferase 3a)
- zdhhc7 (zDHHC palmitoyltransferase 7)

Genes annotated directly: involved in, IEA (7):
zfyve27, sptbn4b, ank3b, ank2b, sptbn1, ank3a, ank2a

Further genes annotated to more specific terms (18):
arfrp1, blzf1, erbin, golph3b, grip1, lrrc7, nsfa, phaf1, prepl, rab11a, rab34b, rilpl1, rilpl2, scrib, sys1, trarg1a, vamp7, vps35

Identifier: GO:0072659
Parent terms: is a protein localization to membrane; is a protein localization to cell periphery
Child terms with annotated genes: Golgi to plasma membrane protein transport (9); endosome to plasma membrane protein transport (7); protein transport from ciliary membrane to plasma membrane (2)
